postsynaptic specialization membrane of symmetric synapse
Homo sapiens, Gene Ontology annotations

The membrane component of the postsynaptic specialization of a symmetric synapse. This is the region of the postsynaptic membrane in which the population of neurotransmitter receptors involved in synaptic transmission are concentrated.

Identifier: GO:0099164
Parent terms: is a postsynaptic specialization membrane; part of postsynaptic specialization of symmetric synapse
Aspect: cellular component
Evidence codes: IEA electronic annotation

Genes annotated directly (1):
- MKLN1 (muskelin 1): is active in, IEA
